abnormal QT interval
Mus musculus, Mouse Genome Informatics, Mammalian Phenotype annotations of single-gene genotypes

anomaly in the length of time required for ventricular depolarization and repolarization to occur, usually as a result of increased repolarization time, and is measured from the beginning of the QRS complex to the end of the T wave

Identifier: MP:0003899
Parent terms: is a abnormal heart electrocardiography waveform feature
Child terms with annotated genes: prolonged QT interval (57); shortened QT interval (17); abnormal QT variability (10)

Genes whose perturbation gives this phenotype (1):
- Scn5a (sodium channel, voltage-gated, type V, alpha): Scn5a<em1Coop>/Scn5a<em1Coop> PMID:30371314; Scn5a<em1Coop>/Scn5a<+> PMID:30371314

Further genes annotated to more specific terms (79):
- Aff2 (AF4/FMR2 family, member 2)
- Ank2 (ankyrin 2, brain)
- Ap1s3 (adaptor-related protein complex AP-1, sigma 3)
- Btnl4 (butyrophilin-like 4)
- Calm1 (calmodulin 1)
- Cap2 (cyclase associated actin cytoskeleton regulatory protein 2)
- Cct3 (chaperonin containing TCP1 subunit 3)
- Cdh13 (cadherin 13)
- Cecr2 (CECR2, histone acetyl-lysine reader)
- Clcf1 (cardiotrophin-like cytokine factor 1)
- Clcnkb (chloride channel, voltage-sensitive Kb)
- Col6a3 (collagen, type VI, alpha 3)
- Dennd5b (DENN domain containing 5B)
- Dhx15 (DEAH-box helicase 15)
- Dnajc5b (DnaJ heat shock protein family (Hsp40) member C5 beta)
- Elovl5 (ELOVL fatty acid elongase 5)
- Esrrg (estrogen-related receptor gamma)
- Fam13b (family with sequence similarity 13, member B)
- Fcgr3 (Fc receptor, IgG, low affinity III)
- Fsd2 (fibronectin type III and SPRY domain containing 2)
- Gatm (glycine amidinotransferase (L-arginine:glycine amidinotransferase))
- Gja1 (gap junction protein, alpha 1)
- Gja5 (gap junction protein, alpha 5)
- Gt(ROSA)26Sor (gene trap ROSA 26, Philippe Soriano)
- Hcn3 (hyperpolarization-activated, cyclic nucleotide-gated K+ 3)
- hlb431
- hlb516
- hlb566
- Hopx (HOP homeobox)
- Iah1 (isoamyl acetate-hydrolyzing esterase 1 homolog)
- Impact (impact, RWD domain protein)
- Kcne1 (potassium voltage-gated channel, Isk-related subfamily, member 1)
- Kcne3 (potassium voltage-gated channel, Isk-related subfamily, gene 3)
- Kcne4 (potassium voltage-gated channel, Isk-related subfamily, gene 4)
- Kcnq1 (potassium voltage-gated channel, subfamily Q, member 1)
- Klf16 (Kruppel-like transcription factor 16)
- Klhl29 (kelch-like 29)
- Lmod2 (leiomodin 2 (cardiac))
- Mecp2 (methyl CpG binding protein 2)
- Mir1a-1 (microRNA 1a-1)
- Mmp13 (matrix metallopeptidase 13)
- Mob1a (MOB kinase activator 1A)
- Morc4 (microrchidia 4)
- Mto1 (mitochondrial tRNA translation optimization 1)
- Nhlh1 (nescient helix loop helix 1)
- Nos1ap (nitric oxide synthase 1 (neuronal) adaptor protein)
- Ntf5 (neurotrophin 5)
- Pcdh18 (protocadherin 18)
- Phactr4 (phosphatase and actin regulator 4)
- Pierce2 (piercer of microtubule wall 2)
- Pla2g10 (phospholipase A2, group X)
- Ppp2r5c (protein phosphatase 2, regulatory subunit B', gamma)
- Rbm20 (RNA binding motif protein 20)
- Rnf10 (ring finger protein 10)
- Rxfp2 (relaxin/insulin-like family peptide receptor 2)
- Scarb2 (scavenger receptor class B, member 2)
- Scn1a (sodium channel, voltage-gated, type I, alpha)
- Setd3 (SET domain containing 3)
- Sh3tc1 (SH3 domain and tetratricopeptide repeats 1)
- Slc13a5 (solute carrier family 13 (sodium-dependent citrate transporter), member 5)
- Slc18a2 (solute carrier family 18 (vesicular monoamine), member 2)
- Srsf5 (serine and arginine-rich splicing factor 5)
- Ssh2 (slingshot protein phosphatase 2)
- Strip2 (striatin interacting protein 2)
- Sun5 (Sad1 and UNC84 domain containing 5)
- Syne1 (spectrin repeat containing, nuclear envelope 1)
- Thra (thyroid hormone receptor alpha)
- Tmem60 (transmembrane protein 60)
- Tnf (tumor necrosis factor)
- Tnnt2 (troponin T2, cardiac)
- Topors (topoisomerase I binding, arginine/serine-rich)
- Ube4a (ubiquitination factor E4A)
- Ucp1 (uncoupling protein 1 (mitochondrial, proton carrier))
- Usp35 (ubiquitin specific peptidase 35)
- Vegfa (vascular endothelial growth factor A)
- Xirp1 (xin actin-binding repeat containing 1)
- Xirp2 (xin actin-binding repeat containing 2)
- Ypel2 (yippee like 2)
- Zfp804a (zinc finger protein 804A)
